Set: mmp25
Species: Homo sapiens
Database: Harmonizome dataset GeneRIF Biological Term Annotations
Description: matrix metallopeptidase 25. Proteins of the matrix metalloproteinase (MMP) family are involved in the breakdown of extracellular matrix in normal physiological processes, such as embryonic development, reproduction, and tissue remodeling, as well as in disease processes, such as arthritis and metastasis. Most MMPs are secreted as inactive proproteins which are activated when cleaved by extracellular proteinases. However, the protein encoded by this gene is a member of the membrane-type MMP (MT-MMP) subfamily, attached to the plasma membrane via a glycosylphosphatidyl inositol anchor. In response to bacterial infection or inflammation, the encoded protein is thought to inactivate alpha-1 proteinase inhibitor, a major tissue protectant against proteolytic enzymes released by activated neutrophils, facilitating the transendothelial migration of neutrophils to inflammatory sites. The encoded protein may also play a role in tumor invasion and metastasis through activation of MMP2. The gene has previously been referred to as MMP20 but has been renamed MMP25. [provided by RefSeq, Jul 2008] (NCBI Entrez Gene Database, 64386)
Set type: biological term
Association: gene-biological term associations from literature-supported statements describing functions of genes
Measurement: association by literature curation

Genes (3):
- MMP2 (matrix metallopeptidase 2)
- MMP24 (matrix metallopeptidase 24)
- MMP25 (matrix metallopeptidase 25)
